MP_ABNORMAL_HEMOPOIESIS
Mus musculus, MSigDB 2026.2.Mm, Mammalian Phenotype Ontology

any anomaly in the process whose specific outcome is the progression of the myeloid and lymphoid derived organ/tissue systems of the blood and other parts of the body over time, from formation to the mature structure; the site of hemopoiesis is variable during development, but occurs primarily in bone marrow in mammals

Exact source: MP:0013693

Members (826):
1700016L21Rik, Abcb10, Abcb6, Abcg1, Abl1, Ackr4, Acvrl1, Ada, Adam17, Adar, Adgrg3, Adora3, Aff1, Agtpbp1, Ahr, Ahsp, Aicda, Aire, Akap13, Alas2, Alox15, Ang, Ank1, Aplf, Ar,
Arhgap17, Arhgap45, Arhgef1, Arid3a, Arid4a, Arid5b, Arl4d, Arpc1b, Asah1, Asxl1, Atf4, Atm, Atp11c, Atp4a, Avpr1a, Azi2, B4galt1, Bach2, Bad, Batf, Batf3, Bcl10, Bcl11a, Bcl11b, Bcl2,
Bcl2l1, Bcl2l11, Bcl3, Bcl6, Bcr, Bhlhe40, Bhlhe41, Bin3, Birc3, Birc6, Blm, Blnk, Bmal1, Bmf, Bmi1, Bnip3l, Bpgm, Brca2, Brd1, Bst1, Btk, Bub1b, C1galt1, C1qtnf4, C3ar1,
Cacnb4, Cadm1, Card11, Carm1, Casp8, Cbfa2t3, Cbfb, Cbl, Cblif, Cbs, Cbx2, Ccbe1, Ccl21a, Ccnb2, Ccnd3, Ccne1, Ccr2, Ccr6, Ccr7, Ccr9, Cd19, Cd1d1, Cd22, Cd247, Cd24a,
Cd27, Cd274, Cd28, Cd34, Cd36, Cd37, Cd3d, Cd3e, Cd3g, Cd4, Cd40lg, Cd44, Cd47, Cd5, Cd59a, Cd5l, Cd69, Cd7, Cd72, Cd74, Cd79a, Cd79b, Cd81, Cd82, Cd83,
Cd8a, Cd8b1, Cd9, Cdc25a, Cdh17, Cdh5, Cdk5rap2, Cdk5rap3, Cdk6, Cdkn1b, Cdkn2a, Cdkn2b, Cdx1, Cdx4, Cebpa, Cebpb, Cebpe, Chd2, Chordc1, Chrnb2, Ciita, Cish, Clec4d, Clec4n, Clptm1l,
Clta, Cmklr1, Cog6, Col10a1, Copa, Cpeb4, Cr2, Crbn, Crebbp, Crlf2, Csf1, Csf1r, Csf3, Csf3r, Ctla4, Ctsd, Ctse, Ctsg, Ctsl, Cttnbp2, Cux1, Cxcl12, Cxcr2, Cxcr4, Cyld,
Cyren, Cyrib, Dbr1, Dcc, Dck, Dclre1c, Ddrgk1, Def6, Dennd1a, Dhfr, Diaph1, Diaph3, Dido1, Dkc1, Dlk1, Dnajc11, Dnase2a, Dnmt3b, Dock10, Dock2, Dock8, Dsg3, Duoxa2, Dyrk3, E2f1,
E2f2, E2f4, Ebf1, Ebp, Egr1, Eif2ak1, Elf1, Elf4, Elk4, Elp1, Eng, Ep400, Epb41, Epo, Epor, Eps15, Epsti1, Erap1, Ercc1, Ercc6l2, Erg, Ern1, Esr1, Esr2, Esrra,
Ets1, Etv2, Etv6, Ewsr1, Exo1, Exoc6, Fam20c, Fam210b, Fam72a, Fancc, Fancd2, Fas, Fasl, Fbxo4, Fbxo7, Fcamr, Fcgr1, Fech, Fen1, Fes, Fgf2, Fli1, Flt3, Flt3l, Flvcr1,
Fnip1, Fos, Foxn1, Foxp1, Foxp3, Fubp1, Fyn, Fzd9, Gab2, Gadd45a, Gadd45b, Gadd45g, Gata1, Gata2, Gata3, Gcnt1, Gfi1, Gfi1b, Gfus, Gimap5, Git2, Glb1, Gm36723, Gmds, Gnrh1,
Gon4l, Gp6, Gpr15, Gpr174, Grap2, Gt(ROSA)26Sor, H2-Ab1, H2-DMa, H2ax, Havcr1, Hax1, Hells, Heph, Hhex, Hip1, Hivep3, Hk1, Hlx, Hmga1, Hmgb3, Hmox1, Hnrnpll, Hoxa9, Hoxb4, Hoxb6,
Hoxc4, Hprt1, Hsd17b11, Htra2, Hus1, Icam4, Icmt, Icos, Icosl, Id1, Id3, Ifnb1, Ifng, Ifngr1, Ifngr2, Igha, Ighd, Ighg1, Ighg2c, Ighm, Igkc, Iglc1, Igll1, Ikbkb, Ikzf1,
Ikzf3, Il10, Il10rb, Il11ra1, Il13, Il13ra1, Il15, Il17ra, Il18bp, Il1rn, Il2, Il21, Il21r, Il23r, Il27, Il2rb, Il2rg, Il3, Il31ra, Il3ra, Il4, Il5ra, Il6, Il6st, Il7,
Il7r, Immp2l, Inca1, Inpp5d, Irak3, Irf1, Irf2bp2, Irf4, Irf8, Itga2b, Itgb2, Itgb3, Itk, Itpa, Itpkb, Jag2, Jak1, Jak2, Jak3, Jam3, Jarid2, Jmjd6, Kat6a, Katnb1, Kctd9,
Kdelr1, Kdm5a, Kdr, Kit, Kitl, Kl, Klf1, Klf13, Klf6, Klhl6, Klrk1, Kmt2a, Kmt2e, Kras, Krt8, L3mbtl3, Lama2, Lat, Lbr, Lck, Lcn2, Lcp2, Ldb1, Ldha, Lfng,
Lgmn, Lhx2, Lif, Lig1, Lig4, Lmbr1l, Lmo2, Lpxn, Lrfn2, Lrrc8a, Lsp1, Lta, Ltb, Ly6a, Lyl1, Lyn, Lztr1, Maea, Malt1, Maml1, Map3k14, Map4k3, Mapk14, Mapk8, Mapk9,
Marchf1, Mcemp1, Mcl1, Mcm3, Mcm4, Mcm9, Mdc1, Mdm2, Mecom, Med1, Med24, Mef2c, Meis1, Mfap2, Mfsd2b, Mgat2, Mib1, Mir142hg, Mir144, Mir146, Mir155, Mir223, Mir451a, Mmd, Mmp19,
Mmp9, Morrbid, Mpig6b, Mpl, Mre11a, Ms4a1, Msh2, Msi2, Msmp, Mtor, Mtss1, Mxd1, Myb, Myc, Myd88, Myh9, Mzb1, Mzf1, Ncaph2, Nckap1l, Ncoa3, Ncoa6, Ncor1, Ncor2, Ndfip1,
Ndst2, Neu1, Nfatc1, Nfe2l1, Nfil3, Nfkb1, Nfkb2, Nfkbia, Nfkbid, Nfkbie, Nhej1, Niban3, Nkx2-5, Nlk, Nmnat3, Nod2, Notch1, Npm1, Nprl2, Npy1r, Nqo2, Nras, Nudcd3, Ola1, Olah,
Oprm1, Orai1, Osmr, Parl, Pax1, Pax5, Paxx, Pbx1, Pclaf, Pcna, Pcsk1, Pdcd1, Pdgfrb, Pdia6, Pepd, Pfas, Pfdn1, Pgap3, Pgm3, Phc1, Phf20, Pias4, Picalm, Pik3ap1, Pik3c2a,
Pik3cd, Pik3cg, Pik3r1, Pim1, Pirb, Pklr, Pkn1, Pknox1, Pla2g3, Pla2g4a, Pla2g6, Plcd1, Plcg1, Plcg2, Plek2, Plpp6, Plscr1, Pml, Pms2, Pnp, Pofut2, Polb, Pole3, Pole4, Polg,
Poll, Polm, Polq, Pou2af1, Pou2f1, Pou2f2, Ppic, Ppm1d, Ppp1r15a, Ppp2r5a, Ppp3cb, Ppt2, Prdx1, Prdx2, Primpol, Prkab1, Prkag1, Prkcd, Prkch, Prkcq, Prkdc, Procr, Psmb11, Psme3, Pstpip2,
Ptch2, Ptcra, Ptger1, Ptgs2, Ptpn11, Ptpn2, Ptpn22, Ptpn6, Ptpn9, Ptprc, Ptprj, Rac2, Rad50, Rad54l, Raf1, Rag1, Rag2, Rapgef2, Rarres1, Rasa3, Rasgrp1, Rassf2, Rassf5, Rb1, Rbl1,
Rbm15, Rbm38, Rc3h1, Rcor1, Rel, Rela, Relb, Rev1, Rev3l, Rftn1, Rgs13, Rhoh, Rif1, Rigi, Rnase2a, Rnf168, Rnf8, Rnh1, Rorc, Rpa1, Rpl22, Rpl38, Rps12, Rps27l, Rps7,
Rps9, Rragc, Rsad2, Runx1, Runx2, Runx3, Ruvbl2, S1pr1, S1pr4, S1pr5, Sac3d1, Safb, Samd3, Samd9l, Sash3, Satb1, Scmh1, Sell, Sema4a, Senp1, Serpini2, Sesn1, Sf3b1, Sfn, Sgpl1,
Sh2b2, Sh2b3, Sh2d1a, Sh3bp2, Sharpin, Shld1, Siglecf, Siglecg, Sin3b, Sipa1, Sirt6, Sit1, Skint1, Skp2, Sla, Slc19a1, Slc19a2, Slc1a5, Slc20a1, Slc29a3, Slc37a4, Slc39a3, Slc48a1, Slc4a1, Slfn14,
Slx4, Smad3, Smad5, Smad7, Smap1, Snai2, Snrnp40, Socs1, Socs3, Sod1, Sod2, Son, Sos1, Sox17, Sox4, Sp3, Spen, Spi1, Spib, Spns2, Sppl2a, Spred2, Spta1, Sptb, St14,
St6gal1, St6galnac2, Stag1, Stat1, Stat2, Stat4, Stat5a, Stat5b, Stat6, Steap3, Stim1, Sting1, Stk17b, Stk4, Swap70, Syk, Tac4, Tacc3, Tal1, Tap1, Tarm1, Tbata, Tbx21, Tcea1, Tcf12,
Tcf3, Tcf4, Tcf7, Tcim, Tcirg1, Tdp2, Tdrd3, Tek, Tespa1, Tet2, Tfap4, Tfrc, Tgfb1, Tgfbr2, Tgfbr3, Themis, Tinf2, Tle4, Tmcc2, Tmem14c, Tmod3, Tmprss6, Tnf, Tnfaip3, Tnfrsf11a,
Tnfrsf11b, Tnfrsf13b, Tnfrsf13c, Tnfrsf25, Tnfrsf9, Tnfsf10, Tnfsf11, Tnfsf12, Tnfsf13, Tnfsf13b, Tnfsf15, Tox, Tox2, Tpi1, Tpm4, Tpp2, Tpsab1, Tpsb2, Traf2, Traf3, Traf3ip2, Traf3ip3, Traf6, Trbv13-2, Trib1,
Trp53, Trp53bp1, Tsc2, Tsc22d3, Tshr, Tslp, Tsn, Tspan33, Ttc7, Tusc2, Twsg1, Txnrd2, Tyk2, Tyrobp, Ubc, Ulk1, Unc93b1, Ung, Uros, Vav1, Vav2, Vdr, Vhl, Vpreb1a, Vtcn1,
Was, Wbp1l, Wdr1, Wipf1, Xpo7, Xrcc5, Xrcc6, Ybx1, Zap70, Zbtb1, Zbtb32, Zbtb7a, Zbtb7b, Zc3h12a, Zc3h12c, Zeb1, Zfand2b, Zfat, Zfp335, Zfp35, Zfp36, Zfp36l1, Zfp36l2, Zfp574, Zfp639,
Zfpm1
